# inositol monophosphate phosphatase activity

Organism: Drosophila melanogaster
Source: Gene Ontology annotations
Aspect: molecular function
Evidence codes: IEA electronic annotation; ISS sequence or structural similarity

Catalysis of the reaction: myo-inositol phosphate + H2O = myo-inositol + phosphate.

Genes annotated directly (1):
- CG15743 (uncharacterized protein): enables, IEA

Genes annotated directly: enables, IEA; ISS (6):
- CG17026 (uncharacterized protein)
- CG17027 (uncharacterized protein)
- CG17028 (uncharacterized protein)
- CG17029 (uncharacterized protein)
- CG9389 (uncharacterized protein)
- CG9391 (uncharacterized protein)

Identifier: GO:0052834
Parent terms: is a inositol phosphate phosphatase activity
Child terms with annotated genes: inositol monophosphate 1-phosphatase activity (6)
